Transcription factor: TFAP2C (transcription factor AP-2 gamma) (part 3 of 11)
Species: Homo sapiens
Database: UniBind robust binding sites
Method: ChIP-seq peaks with a well-placed motif match, within 1000 bases of a transcription start site; from most of the collection's experiments

Genes with a site, most supported first, continued:
NPY, OSBPL3, SKAP2, PLEKHA8, TBX20, ENSG00000289335, ENSG00000188185, GLI3, DBNL, ENSG00000288746, GCK, VOPP1, ASL, LINC00174, LINC03011, VPS37D, CLDN12, ENSG00000273299, TFPI2, ENSG00000234695, ASNS, NPTX2, ENSG00000288889, CPSF4, ZSCAN25,
ZNF3, POP7, MUC12-AS1, PLOD3, ZNHIT1, ENSG00000228393, DOCK4, ZNF277, MET, ENSG00000004866, ST7-OT4, ENSG00000275359, ENSG00000277583, FEZF1, FEZF1-AS1, CADPS2, MIR129-1, HILPDA, HILPDA-AS1, ENSG00000273184, AC091736.1, ENSG00000234658, KLRG2, MKRN1, TMEM178B,
EPHA1, RN7SL521P, ZNF282, ZNF783, LOC155060, ACTR3C, LRRC61, ENSG00000188707, KCNH2, GBX1, NOM1, NCAPG2, MIR596, LOC105377779, ARHGEF10, ENSG00000269954, AC105206.1, SLC39A14, RHOBTB2, CDCA2, EXTL3, EXTL3-AS1, SARAF, AC044849.1, ZNF703,
HTRA4, RNF170, HOOK3, SPIDR, CEBPD, PCMTD1, ENSG00000228801, GGH, BHLHE22, BHLHE22-AS1, RDH10, GDAP1, LOC124901966, CPNE3, TMEM64, PIP4P2, VIRMA, VIRMA-DT, NDUFAF6, RPL30, ENSG00000288752, LOC101927245, LOC105369147, ENSG00000248050, EIF3H,
UTP23, SACK1A, ENSG00000253258, CYRIB, TRAPPC9, AC134682.1, ARC, JRK, ENSG00000291308, ZFP41, RHPN1, RHPN1-AS1, MAPK15, ENSG00000254973, SCRIB, EPPK1, GRINA, HGH1, MROH1, HSF1, BOP1, VPS28, PPP1R16A, ZNF250, NFIB,
SAXO1, RRAGA, TZMP1, CHMP5, BAG1, UBE2R2, UBAP2, ENSG00000288949, SPATA31G1, POLR1E, PIP5K1B, SMC5, ENSG00000268364, TRPM6, TLE1-DT, AL353743.2, KIF27P2, DAPK1, ENSG00000287750, ENSG00000289123, AUH, ANKRD19P, SUSD3, WNK2, FAM120AOS,
HABP4, CDC14B, PTCSC2, TEX10, TXN, PTBP3, ASTN2, PSMD5, GSN, SCAI, TOR2A, SH2D3C, CDK9, MIR3960, MIR2861, PIP5KL1, ODF2, ENSG00000204055, ABO, VAV2, PPP1R26, SNHG7, AJM1, MIR3621, LRRC26,
ARRDC1, ENSG00000283411, GYG2, PUDP, MIR4767, WWC3, ENSG00000282840, TXLNG, NHS, SCML2, PHKA2, ENSG00000286724, NR0B1, TMEM47, AL121578.3, ENSG00000289122, DDX3X, USP11, ZNF41, ENSG00000196741, ELK1, PRAF2, KDM5C, NBDY, ZXDB,
ZXDA, CSTF2, TAF7L, BTK, RPL36A, RPL36A-HNRNPH2, ARMCX3, ENSG00000228275, ENSG00000288597, TMSB15B, ENSG00000231728, PLS3, ZCCHC12, ENOX2, SLC9A6, FGF13-AS1, UBL4A, SLC10A3, FUNDC2, CMC4, BRCC3, MTCP1, SAMD11, RNF223, SSU72,
MIB2, AL691432.2, SLC35E2B, PRKCZ, MORN1, CAMTA1, ERRFI1, ENSG00000238290, MIR34AHG, LNCTAM34A, H6PD, SPSB1, CLSTN1, KIF1B, SRM, AGTRAP, EFHD2, LOC124903852, AGMAT, PLEKHM2, LOC107985101, LOC105376805, MRTO4, EMC1, MICOS10-DT,
ENSG00000270136, EIF4G3, AL031005.2, ZBTB40, KDM1A, TEX46, TCEA3, ASAP3, LYPLA2, SRRM1, SELENON, FAM110D, WDTC1, ENSG00000224311, MAP3K6, STX12, AL020997.2, PTAFR, ZCCHC17, ENSG00000229167, HDAC1, AL109945.1, NHSL3, ZSCAN20, MTF1,
MIR3659HG, MYCBP, PABPC4, MYCL, COL9A2, EXO5, ENSG00000238287, RIMS3, ENSG00000204060, YBX1, ELOVL1, ENSG00000288772, ST3GAL3, ENSG00000236200, CCDC24, RPS8, AL592166.1, SNORD55, GPBP1L1, ENSG00000291138, RNF11, EPS15, OSBPL9, ZYG11A, SCP2,
GLIS1, CYB5R5, FYB2, LINC00466, GADD45A, ST6GALNAC3, LINC01555, LPAR3, ZNF644, TGFBR3, AGL, RTCA, ENSG00000224616, EXTL2, AC104506.1, ENSG00000289612, CLCC1, SARS1, RAP1A, INKA2, RPS19P2, MAGI3, DCLRE1B, AP4B1, MAN1A2,
ZNF697, PHGDH, CHD1L, PDE4DIP, PLEKHO1, ADAMTSL4, ARNT, CERS2, MINDY1, RIIAD1, AL450992.1, S100A6, LOC101928059, JTB, JTB-DT, CHRNB2, LOC107985206, ENTREP3, RHBG, CRABP2, HDGF, CD1D, ENSG00000227295, POGK, CD247,
SUCO, ABL2, ENSG00000230124, KIAA1614-AS1, NMNAT2, ARPC5, AL078645.1, RNF2, IVNS1ABP, ENSG00000273004, KIF21B, AL358473.1, PHLDA3, RNPEP, LGR6, ZC3H11A, ZBED6, MIR135B, ENSG00000203709, AC092803.4, MARK1, MIA3, H3-3A, ENSG00000272562, LINC01703,
LOC124904530, IBA57, GNG4, AKT3, SMYD3, ZNF695, LOC105373273, ZNF496, ENSG00000289728, ZNF496-DT, DIP2C, TASOR2, NMT2, ARL5B, DNAJC1, COMMD3, COMMD3-BMI1, ARMC3, ENSG00000279029, GPR158, WAC, ENSG00000254635, FZD8, ZNF33A, ZNF239,
EGR2, NRBF2, ENSG00000228065, HERC4, RUFY2, SLC25A16, NPFFR1, EIF4EBP2, SLC29A3, CDH23, SPOCK2, DDIT4-AS1, ECD, FAM149B1, ZSWIM8, ZCCHC24, TSPAN14, KLLN, MLDHR, ACTA2, FAS, HHEX, MYOF, SLIT1, GOLGA7B,
GOLGA7B-DT, CRTAC1, ENSG00000257582, OLMALINC, ENSG00000289301, ARL3, SFXN2, ADD3, ADD3-AS1, ENSG00000203497, DENND10, ATE1, ENSG00000226864, HTRA1, C10orf88, HMX3, CPXM2, LHPP, FAM53B, CTBP2, DOCK1, TCERG1L, JAKMIP3, ADGRA1, ECHS1,
PAOX, RIC8A, TALDO1, SLC25A22, CD151, AP006621.1, POLR2L, CHID1, KCNQ1OT1, ZNF195, CAVIN3, ADM, CTR9, LDHC, FANCF, RCN1, CD44, CD44-DT, FJX1, TRIM44, AC044839.3, ENSG00000289990, KBTBD4, NDUFS3, PTPRJ,
MIR130AHG, ZFP91, ENSG00000255073, ENSG00000255139, OSBP, CCDC86, AP000777.2, FTH1, LBHD1, UQCC3, STX5, STX5-DT, ZFTA, SPINDOC, KCNK4, KCNK4-CATSPERZ, CAPN1-AS1, TIGD3, ENSG00000289231, AP000769.2, SCYL1, EHBP1L1, ENSG00000289339, SIPA1, FOSL1,
CTSF, RBM4, ANKRD13D, AP001885.2, TMEM134, AIP, PPFIA1, ENSG00000289074, FAM86C1P, ENSG00000291186, ALG1L9P, FOLR1, INPPL1, ENSG00000285693, C2CD3, PPME1, LIPT2, SPCS2, XRRA1, PRCP, TMEM126B, HIKESHI, PRSS23, CEP57, CCDC82,
JRKL, YAP1-DT, ARHGAP20, CADM1, TMEM25, TTC36-AS1, VPS11, LOC124902769, HMBS, ENSG00000289124, ABCG4, NECTIN1, ENSG00000254854, LOC107984399, ARHGEF12, ENSG00000149557, STT3A, TMEM45B, ZBTB44-DT, VPS26B, ITFG2-AS1, TULP3, AC005865.2, ENSG00000291189, TIGAR,
PLEKHG6, PIANP, RPS20P29, FAM66C, ENSG00000284687, RIMKLB, CLEC9A, ENSG00000256803, ETV6, DUSP16, CDKN1B, STRAP, C2CD5, ENSG00000250166, STK38L, BICD1, BICD1-AS1, PPHLN1, PUS7L, IRAK4, ADCY6, ADCY6-DT, TUBA1B, TUBA1A, TUBA1C,
ENSG00000258101, DNAJC22, AQP6, SCN8A, ACVR1B, TAMALIN, CSAD, ZNF740, PCBP2, HOXC9, ZNF385A, ITGA5, RAB5B, IKZF4, ERBB3, CS, ENSG00000257303, LRP1-AS, R3HDM2, R3HDM2-DT, RXYLT1, XPOT, HMGA2, NUP107, LOC100507250,
CNOT2, PRANCR, CSRP2, AC124784.1, DUSP6, AMDHD1, CCDC38, ELK3, AC010205.1, GNPTAB, TTC41P, HSP90B1, MIR3652, CRY1, AC078929.1, ABTB3, DTX1, TBX5, TBX3, PEBP1, PRKAB1, COX6A1, ENSG00000111780, CABP1-DT, UNC119B,
P2RX4, RHOF, CFAP251, MLXIP, DENR, CCDC62, CDK2AP1, TOMM6P1, ENSG00000279650, STX2, ENSG00000279581, IL17D, AL161772.1, WASF3, FLT1, ENSG00000279393, CCNA1, LHFPL6, RGCC, DNAJC15, ENOX1, AL162713.2, RCBTB2, AL157813.1, ENSG00000289900,
NEK3, BORA, MZT1, SLAIN1, MIR3665, MIR4500HG, MIR17HG, SOX21-AS1, FARP1, STK24, ENSG00000224418, LINC00554, TEX30, EFNB2, NALF1, ATP11A, ENSG00000274922, RASA3, UPF3A, ENSG00000259060, HNRNPC, ENSG00000259132, RNF212B, BCL2L2, ZFHX2,
REC8, TM9SF1, ENSG00000288820, STXBP6, AP4S1, STRN3, RNU6-7, AL161665.2, BRMS1L, AL162311.3, VCPKMT, SOCS4, WDHD1, TBPL2, C14orf39, CDC50B, ESR2, AL161756.1, GPHN, ENSG00000289208, PLEKHH1, RDH11, EXD2, PLEKHD1, AL157996.2,
MIDEAS, PTGR2, ENSG00000258653, TGFB3, ANGEL1, CIPC, ENSG00000259164, ZDHHC22, NGB, AHSA1, SEL1L, PRIMA1, DICER1, DICER1-AS1, SYNE3, TCL1B, RN7SL523P, AL118558.3, ENSG00000289482, ANKRD9, RCOR1, EXOC3L4, EIF5, ENSG00000291313, KLC1,
ZFYVE21, JAG2, APBA2, LINC02352, KLF13, SRP14, SRP14-DT, ENSG00000137843, DISP2, ENSG00000289148, RAD51, RAD51-AS1, RMDN3, GCHFR, CHAC1, EXD1, CHP1, STARD9, CDAN1, CTDSPL2, ENSG00000259595, CEP152, ENSG00000259700, SECISBP2L, TRPM7,
LOC128092252, ENSG00000273674, AP4E1, CGNL1, VPS13C, ENSG00000259251, TLN2, AC007950.2, USP3-AS1, PPIB, CSNK1G1, RBPMS2, RASL12, IGDCC3, TIPIN, EWSAT1, LRRC49, LARP6, NR2E3, HEXA, HEXA-AS1, ENSG00000260729, ARIH1, ENSG00000261423, NEO1,
ISLR2-AS1, MIR4513, FAM219B, IMP3, SNX33, SCAPER, DNAJA4, DNAJA4-DT, MINAR1, MTHFS, AC015871.7, FAH, CTXND1, ARNT2, ARNT2-DT, STARD5, LOC105370921, PDE8A, ACAN, MFGE8, POLG, POLG-DT, LOC105371031, ANPEP, AC091544.7,
FAM174B, ENSG00000289200, CHD2, MIR3175, ENSG00000288991, ENSG00000258754, ENSG00000259702, LUNAR1, CHSY1, SNRPA1, SNRPA1-DT, ENSG00000289271, HBM, ENSG00000228201, STUB1, STUB1-DT, ENSG00000279441, RPUSD1, AC120498.9, ENSG00000279930, NDUFB10, NTHL1, TSC2, ENSG00000260778, AC106820.4,
PRSS41, LOC124903629, ZNF174, ZSCAN32, GLIS2, PAM16, CORO7-PAM16, CORO7, PPL, ENSG00000262703, PARN, GDE1, ERI2, SMG1P1, RRN3P3, ENSG00000291060, PRKCB, ENSG00000260714, AC133550.3, RABEP2, PRRT2, ENSG00000280893, CDIPT, AC120114.2, KCTD13,
ENSG00000247735, TMEM219, ZNF785, AC093249.2, AC135050.3, BCKDK, AC009088.3, PRSS8, TGFB1I1, ENSG00000280132, RUSF1, RUSF1-DT, GPT2, NETO2, LINC02192, AKTIP, IRX6, CIAPIN1, COQ9, LOC388282, CNOT1, GOT2, ENSG00000245768, FBXL9P, TMEM208,
TPPP3, CENPT, PDXDC2P-NPIPB14P, ENSG00000290709, DDX19B, TLE7, WDR59, GABARAPL2, CMC2, CENPN, ENSG00000286221, ENSG00000197943, HSDL1, DNAAF1, ZCCHC14, ZCCHC14-DT, ZNF469, ENSG00000224888, ZNF778-DT, ZNF276, VPS53, CRK, WDR81, SGSM2, RAP1GAP2,
EMC6, TAX1BP3, ENSG00000229782, ARRB2, SPAG7, AC004771.4, AC004771.3, SLC52A1, ZNF232, DHX33, ENSG00000262099, SMIM48, PIMREG, ALOX12, ELP5, CTDNEP1, PLSCR3, CHRNB1, WRAP53, ENSG00000288748, RPL26, ENSG00000263809, ENSG00000288750, MYH10, MFSD6L,
NTN1, TMEM220, TMEM220-AS1, ENSG00000285220, AC104024.3, LLGL1, PRPSAP2, SLC47A1, ALDH3A2, ENSG00000262681, ALDH3A1, AKAP10, USP22, TLCD1, AC010761.2, CORO6, MYO1D, MYO1D-DT, LIG3, NLE1, DHRS11, MIR4726, LOC105371762, ARL5C, ORMDL3,
GSDMA, ENSG00000265799, EIF1, ACLY, EZH1, WNK4, NBR2, TMEM106A, RUNDC3A, GRN, GPATCH8, ACBD4, ARHGAP27, CRHR1, CBX1, HOXB-AS1, PRAC2, ENSG00000277542, PHB1, PDK2, SAMD14, SPATA20, CACNA1G, AC005920.1, AC005920.3,
TOM1L1, DGKE, ENSG00000285897, ENSG00000289926, TBX4, ACE, STRADA, HID1, ATP5PD, ENSG00000265342, CDK3, PRCD, LOC105274304, JMJD6, METTL23, SYNGR2, SOCS3, SOCS3-DT, CBX8, EIF4A3, ENSG00000279259, ENSG00000280351, ENSG00000279692, AC139530.1, ENSG00000262660,
MRPL12, PPP1R27, FASN, AC132872.1, RAB40B, ENSG00000289945, METRNL, AC144831.1, YES1, AP000894.4, SMCHD1, TMEM200C, LOC121725015, AP001021.3, GACAT2, NDUFV2-AS1, ANKRD12, AP001033.3, PRELID3A, GREB1L, GREB1L-DT, AQP4-AS1, CDH2, ENSG00000265008, MOCOS,
PSTPIP2, ME2, MBD2, KDSR, KDSR-DT, VPS4B, ZNF516-AS1, ZNF236, ZNF236-DT, ATP9B, CTDP1, CTDP1-DT, AC068473.5, ARHGAP45, PWWP3A, DAZAP1, PCSK4, ADAMTSL5, ATP8B3, SCAMP4, MOB3A, PLEKHJ1, MIR6789, AMH, PEAK3,
TLE5, FZR1, ENSG00000252408, MFSD12, AC005786.2, APBA3, MRPL54, DUS3L, VMAC, ENSG00000267314, RANBP3, RANBP3-DT, PEX11G, SNAPC2, TIMM44, AC010336.8, DNMT1, CDC37, MIR1181, ATG4D, DNM2, MIR638, DOCK6, RAB3D, TMEM205,
PRKCSH, ODAD3, ELAVL3, ZNF627, ENSG00000289985, ENSG00000257355, ZNF878, ZNF563, ENSG00000269242, RNASEH2A, TRMT1, IER2, BRME1, CC2D1A, PRKACA, SYDE1, AKAP8, EPS15L1, ENSG00000289330, C19orf44, CALR3, GTPBP3, AC005759.1, GDF15, SSBP4,
UBA52, REX1BD, ENSG00000213999, NR2C2AP, TSSK6, NDUFA13, ENSG00000258674, ENSG00000266904, ZNF56P, LOC105372321, ZNF675, PDCD5, SLC7A9, ENSG00000289378, AC008738.1, PEPD, AC010504.1, WTIP, ZNF792, FXYD7, WDR62, THAP8, CAPNS1, ZNF567, ENSG00000225975,
ZNF420, AC010632.1, ZNF570, ZNF569, PSMD8, TSLIG3C, MAP4K1, GMFG, PAF1, MED29, ZNF546, SPTBN4, NUMBL, B3GNT8, ARHGEF1, ZNF574, ENSG00000289115, PAFAH1B3, PRR19, BCL3, BCAM, BLOC1S3, PPM1N, DMPK, SYMPK,
IRF2BP1, CCDC61, PRKD2, TMEM160, ZC3H4, CCDC9, AC008532.1, AC010519.1, ODAD1, DHDH, SNRNP70, LIN7B, PPFIA3, ZNF473CR, MYH14, POLD1, JOSD2, PPP2R1A, MIR512-2, MIR935, LENG8, LENG8-AS1, AC010327.5, AC010327.7, ZNF581,
ZNF580, U2AF2, ZNF552, ZNF587B, ZNF135, ZNF8-ERVK3-1, ZNF8-DT, ZNF8, A1BG-AS1, SLC27A5, AC012313.9, TRIM28, FAM110C, ACP1, PXDN, ENSG00000290023, LPIN1, LAPTM4A, MFSD2B, TP53I3, EFR3B, DRC1, SLC30A3, PPM1G, TRMT61B,
PRKD3, PRKD3-DT, CYP1B1, HNRNPLL, COX7A2L, RHOQ, ATP6V1E2, MSH2, CFAP36, PELI1, CEP68, LINC02245, PCBP1-AS1, C2orf42, NAGK, AC007881.3, EXOC6B, EMX1, RAB11FIP5, AC010913.1, NOTO, PRADC1, CCT7, DGUOK, AC073263.1,
MOB1A, TTC31, CCDC142, LBX2, LINC01291, ENSG00000186854, TCF7L1, RETSAT, ELMOD3, SH2D6, ATOH8, ENSG00000232504, IMMT, AC009309.1, ANKRD36BP2, ENSG00000288960, KCNIP3, ANKRD36C, DUSP2, ARID5A, ANKRD36B, CNGA3, AC092675.2, REV1, MAP4K4,
SLC5A7, BCL2L11, RGPD8, TTL, POLR1B, ENSG00000234997, TMEM185B, TSN, AMMECR1L, SMIM39, R3HDM1, ZRANB3, DARS1, DARS1-AS1, ZEB2, ZEB2-AS1, FMNL2, KCNJ3, GPD2, ACVR1, SSB, ENSG00000234350, ERICH2, RAPGEF4, HOXD9,
HOXD8, HOXD1, HAGLR, PDE11A, PRKRA, PJVK, ITPRID2, ENSG00000260742, DNAJC10, ENSG00000227227, MFSD6, SLC39A10, SF3B1, CASP8, BMPR2, AC064836.3, RAPH1, CRYGEP, RPE, IKZF2, AC079610.1, SPAG16, ENSG00000196096, TNS1, BCS1L,
ZNF142, WNT6, NHEJ1, GMPPA, AC053503.5, CT75, AC017104.3, ENSG00000289018, DIS3L2, ECEL1P2, ECEL1, AGAP1, HDLBP, SEPTIN2, AC114730.1, ENSG00000215023, ENSG00000235151, C20orf96, ZNF343, EBF4, DDRGK1, ADRA1D, SLC23A2, TMEM230, ENSG00000228438,
RRBP1, CFAP61, CRNKL1, SYNDIG1, NINL, FRG1CP, ENSG00000291100, SNTA1, E2F1, CHMP4B, ZNF341-AS1, RALY, RALY-AS1, TP53INP2, MYH7B, GSS, ENSG00000279253, CPNE1, RBM12, NDRG3, SRC, SNHG17, SLC32A1, EMILIN3, STK4,
STK4-DT, SDC4, DNTTIP1, WFDC3, UBE2C, AL162458.1, SLC12A5-AS1, ENSG00000289895, KCNB1, LINC01273, KCNG1, SALL4, BMP7, LOC112268270, ENSG00000218018, HRH3, LOC105372725, HELZ2, GMEB2, MHENCR, ENSG00000273154, ZBTB46, LKAAEAR1, BTG3, BTG3-AS1,
ATP5PF, GABPA, ADAMTS1, ADAMTS5, URB1, ENSG00000256073, IFNAR2, IFNAR2-IL10RB, RCAN1, DOP1B, CLDN14, HLCS-AS1, ENSG00000255568, PRDM15, LINC01668, RRP1, PTTG1IP, ENSG00000289009, SSR4P1, COL6A2, BCL2L13, TUBA8, DGCR2, CLDN5, SEPTIN5,
MIR4761, ARVCF, CRKL, THAP7, THAP7-AS1, PPIL2, ZDHHC8BP, LOC124900476, DERL3, MIF, LOC105372969, ENSG00000285690, IGLL3P, ASPHD2, ENSG00000226912, Z97353.2, CCDC117, Z93930.2, MTMR3, LIF, LIF-AS2, SEC14L2, SMTN, YWHAH, MYH9,
MYH9-DT, AL022313.2, ENSG00000100101, NOL12, DMC1, JOSD1, CBX7, MIEF1, MRTFA, RBX1, TEF, SERHL2, A4GALT, FBLN1, PPARA, GRAMD4, NHIP, PANX2, HDAC10, ADM2, CNTN4, SETD5, PRRT3-AS1, IRAK2, SEC13,
AC034198.2, MRPS25, AC090945.1, FBXL2, LOC124909362, ACAA1, SCN5A, AC092053.2, CSRNP1, ZNF621, ZBTB47, SNRK, ZNF445, CDCP1, LIMD1, SACM1L, ENSG00000230530, VPS26BP1, QARS1, SEMA3B, IFRD2, PARP3, RRP9, GPR62, ALAS1,
AC097358.2, DENND6A, DENND6A-DT, SLMAP, AC137936.1, KCTD6, AC116036.2, CADPS, ENSG00000270562, HTR1F, LOC105377198, SENP7, PCNP, CD200, ZBTB20, GSK3B-DT, IQCB1, MIX23, FAM162A, SLC49A4, SEMA5B, PDIA5, KALRN, HEG1, CHCHD6,
ENSG00000288769, MGLL, RPN1, NUDT16, DNAJC13, RAB6B, MRAS, FAIM, SPSB4, GK5, XRN1, ATR, U2SURP, U2SURP-AS1, SIAH2, ENSG00000289005, AC117394.2, ENSG00000289885, GMPS, RSRC1, IL12A, PPM1L, ACTRT3, AC078802.1, PLD1,
ENSG00000287899, KLHL24, LOC102724877, ATP13A3, ENSG00000233058, XXYLT1, ACAP2, AC092933.2, PIGZ, RUBCN, ATP5ME, MYL5, SLC49A3, SPON2, CTBP1-DT, ZFYVE28, RNF4, FAM193A, LRPAP1, ENSG00000289414, BLOC1S4, ENSG00000258507, SLC2A9, LCORL, CCDC149,
ZCCHC4, SEL1L3, TBC1D19, PDS5A, TMEM33, ENSG00000249771, BEND4, FRYL, RASL11B, SCFD2, ENSG00000283156, ENSG00000290817, ARL9, IGFBP7, IGFBP7-AS1, AC111197.1, ADAMTS3, RCHY1, THAP6, G3BP2, SHROOM3, ENSG00000289379, NKX6-1, MAPK10, MTTP,
TRMT10A, ENSG00000246560, ETNPPL, ANKRD50, PABPC4L, DCLK2, LRBA-AS1, FHIP1A, FHIP1A-DT, AC080078.1, NPY5R, MSMO1, ENSG00000289508, ENSG00000289179, STOX2, ENSG00000286256, SNX25, ENSG00000249679, LINC02434, SLC6A19, SLC6A3, LPCAT1, IRX4-DT, IRX2, ADCY2,
MTRR, FASTKD3, TRIO, MARK2P5, FBXL7, ENSG00000250448, RETREG1-AS1, DNAJC21, MOCS2, MOCS2-DT, PLPP1, IL6ST, IL6ST-DT, NLN, SGTB, AK6, RAD17, TAF9, OCLN, ENSG00000253536, ENSG00000285804, MRPS27, ENC1, FAM169A, CERT1,
POLK, ENSG00000248127, F2R, ENSG00000225407, EFNA5, EPB41L4A, EPB41L4A-DT, KCNN2, PPIC, ENSG00000249996, LMNB1, LMNB1-DT, SHROOM1, LOC124900193, APBB3, SLC35A4, MIR6831, PCDHAC2, AC010223.1, HDAC3, ARAP3, ENSG00000289478, PCDH1, ARHGAP26, NR3C1,
RBM27, RBM27-POU4F3, ENSG00000250407, PPARGC1B, CDX1, TNIP1, ENSG00000289970, GEMIN5, THG1L, DOCK2, UBTD2, NEURL1B, RPL26L1, RPL26L1-AS1, MSX2, SFXN1, KIAA1191, UNC5A, PDLIM7, RMND5B, ENSG00000253698, COL23A1, HMGB3P22, MGAT1, LINC00847,
HEIH, ENSG00000250222, ENSG00000271361, ENSG00000288612, RIPK1, ENSG00000288840, ENSG00000270504, PXDC1, AL138831.2, ENSG00000288904, RPP40, LYRM4-AS1, AL136307.1, AL031123.2, TFAP2A, GCNT2, AL445430.2, ENSG00000271888, ENSG00000289097, ENSG00000227803, C6orf62, ENSG00000288851, H4C1, H1-2, H3C6,
LINC00240, MIR3143, POM121L2, ZSCAN31, ENSG00000289467, ENSG00000290051, GABBR1, HLA-F, ENSG00000225864, SFTA2, ENSG00000233529, MICB-DT, SLC39A7, RNY4P10, RXRB, GRM4, ILRUN, ILRUN-AS1, PPARD, MIR7111, SLC26A8, BRPF3, ENSG00000246982, CPNE5, RNF8,
ENSG00000229559, KCNK5, PTK7, TTBK1, VEGFA, AL136131.3, CD2AP, ENSG00000270761, GSTA3, SACK1B, PTP4A1, AL135905.1, LOC128125822, LINC00472, KCNQ5, ENSG00000285844, EEF1A1, IRAK1BP1, PHIP, AL356776.2, LCA5, AL391840.3, SH3BGRL2, PGM3, RWDD2A,
SNHG5, HTR1E, LOC124901355, CNR1, PM20D2, PM20D2-AS1, TUBB3P1, EPHA7, USP45, CCNC, BEND3, PDSS2, NR2E1, SNX3, FOXO3, SMPD2, PPIL6, SLC60A2, TUBE1, FAM229B, RNF217-AS1, IL20RA, ENSG00000237499, LOC124900217, ADGRG6,
STX11, DCPH1, ARID1B, EZR-AS1, ENSG00000112541, LINC00602, FRMD1, THBS2, FAM120B, ELFN1, LFNG, BRAT1, SDK1-AS1, RBAK, RBAK-RBAKDN, AC092171.4, GRID2IP, AC073343.2, AHR, LOC101927609, ENSG00000283321, DNAH11, SNHG26, ENSG00000288962, LINC02981,
HOTAIRM1, HOXA4, TAX1BP1, TAX1BP1-AS1, DPY19L1, CDK13, ENSG00000259826, MRPS24, NUDCD3, LINC03211, HUS1, ENSG00000288798, ENSG00000280890, MRPS17, RABGEF1P1, GALNT17, BAZ1B, METTL27, ELN, PHTF2, TMEM60, CACNA2D1, ANKIB1, KRIT1, ENSG00000285953,
ENSG00000289027, BHLHA15, ARPC1A, ENSG00000284292, LOC105375421, ZNF394, TSC22D4, ENSG00000289886, SLC12A9, SLC12A9-AS1, TRIP6, MIR6875, VGF, LNCPRESS1, IFT22, PRKRIP1, FAM185A, AC105052.5, KMT2E, ENSG00000239569, EFCAB10, ATXN7L1, PRKAR2B, DNAJB9, THAP5,
TMEM168, WNT2, IMPDH1, ENSG00000242162, KLF14, SVOPL, CLEC2L, DENND2A, ENSG00000285904, FAM131B, EPHA1-AS1, CUL1, AC005229.4, ZNF746, ENSG00000239911, CNPY1, ERICH1, PRAG1, ENSG00000254367, MFHAS1, AC069185.1, LONRF1, REEP4, PIWIL2, ENSG00000254064,
AC105046.2, AC107373.3, DOCK5, INTS9, HMBOX1, EIF4EBP1, LETM2, FGFR1, ANK1, AP3M2, AC103724.3, TGS1, TMEM68, YTHDF3, ENSG00000270673, TCF24, PPP1R42, PRDM14, ENSG00000253784, AC103952.1, AC011773.1, NECAB1, TP53INP1, PLEKHF2, GDF6,
LAPTM4B, STK3, RNF19A, NCALD, AZIN1, ENSG00000289653, CTHRC1, DPYS, OXR1, DEPTOR, ENSG00000245330, MIR1204, ASAP1, OC90, PTP4A3, MINCR, MROH6, PUF60, ENSG00000287222, PARP10, CYC1, SHARPIN, MAF1, TONSL, ARHGAP39,
ZNF7, COMMD5, ZNF252P-AS1, ZNF252P, DMRT1, MPDZ, AL162386.2, ZDHHC21, TTC39B, CCDC171, ACER2, AL391834.3, CDKN2A, TUSC1, SMU1, ANKRD18B, UBE2R2-AS1, GALT, ENSG00000258728, VCP, ATOSB, GLIPR2, CLTA, FBXO10, SLC25A51,
RNU7-124P, C9orf40, ENSG00000203321, CARNMT1, VPS13A, VPS13A-AS1, TLE1, RASEF, AL499602.1, UBQLN1, UBQLN1-AS1, NTRK2, GOLM1, S1PR3, ENSG00000225511, FGD3, PTPDC1, ENSG00000158169, PTCH1, SLC71A3P, TGFBR1, NIPSNAP3B, ELP1, ABITRAM, TMEM245,
EPB41L4B, PTGR1, TRAF1, RAB14, DAB2IP, DENND1A, PSMB7, ZBTB34, RALGPS1, NIBAN2, STXBP1, BBLN, GOLGA2, SWI5, ENSG00000234705, MIGA2, TOR1B, ASS1, LAMC3, PRRT1B, CFAP77, SURF1, SURF2, REXO4, WDR5,
ENSG00000273249, OLFM1, CAMSAP1, ENSG00000238058, LINC02846, LHX3, PMPCA, ENTR1, INPP5E, LINC01451, LCN8, ENTPD2, UAP1L1, DPP7, MRPL41, PPP2R3B, AL732314.6, ENSG00000169093, MSL3, PIR, PPEF1, PDHA1, PRDX4, ACOT9, ZFX,
ZFX-AS1, TAB3, LINC03099, CXorf38, USP9X, ENSG00000223714, ENSG00000231566, PORCN, PORCN-DT, HDAC6, OTUD5, KCND1, CCDC120, PHF8, APEX2, USP51, ENSG00000288739, RRAGB, PHKA1, PGK1, ALG13, IL13RA1, SLC25A5, SLC25A5-AS1, SOWAHD,
CUL4B, MOSPD1, RTL8B, ZNF75D, ZNF449, FGF13, HAPSTR2, AFF2, AC002368.1, EOLA1-DT, MAMLD1, MTM1, ENSG00000260081, CCNQ, LAGE3, FAM3A, GAB3, MPP1, ENSG00000272438, UBE2J2, PUSL1, RER1, ARHGEF16, MEGF6, TP73,
SMIM1, C1orf174, LINC01134, AL031848.2, ENSG00000237436, VAMP3, PER3, SLC25A33, TARDBP, CLCN6, PRDM2, DNAJC16, AL355994.3, SZRD1, NECAP2, ARHGEF10L, ENSG00000289402, PINK1, NBPF3, ALPL, WNT4, ENSG00000285873, CLIC4, SYF2, AL031432.4,
ENSG00000284657, LDLRAP1, PDIK1L, DHDDS, ARID1A, ZDHHC18, SYTL1, OPRD1, SNRNP40, TINAGL1, TMEM54, AL031602.2, TRIM62, ZMYM6, ZMYM1, ENSG00000271741, ZC3H12A, LITATS1, MEAF6, ENSG00000230955, POU3F1, ENSG00000273637, ENSG00000217897, TRIT1, MFSD2A,
NFYC, ENSG00000272145, CCDC30, P3H1, C1orf50, ENSG00000283580, SLC2A1-DT, EBNA1BP2, CFAP57, MIR6733, AL139289.3, KIF2C, ZSWIM5, MUTYH, TOE1, FOXD2-AS1, DMRTA2, CDKN2C, ENSG00000290102, TTC39A, ZFYVE9, ENSG00000224680, TUT4, IFT25, LRRC42,
SSBP3, TTC22, USP1, DNAI4, MIER1, ENSG00000289394, GNG12-AS1, GNG12, SELENOF, LMO4, LRRC8B, ENSG00000225446, BCAR3, ENSG00000224093, DNTTIP2, TLCD4, TLCD4-RWDD3, AL683887.1, SLC71A1, ENSG00000288826, DBT, ENSG00000230287, EEIG2, STXBP3, CFAP276,
ST7L, CAPZA1, MOV10, ENSG00000261595, HIPK1, HIPK1-AS1, CD58, VTCN1, SPAG17, LOC105378930, NBPF12, ENSG00000235988, NBPF9, H2AC21, SF3B4, ENSG00000203804, C1orf56, LYSMD1, ENSG00000163156, SNX27, AL391335.1, MIR8083, SLC27A3, TPM3, PYGO2,
ENSG00000271380, MUC1, MTX1, ASH1L, MSTO1, ENSG00000203761, IQGAP3, NAXE, NTRK1, ARHGEF11, ETV3L, ETV3, SNHG28, LOC124904434, CFAP45, ENSG00000287040, KLHDC9, UFC1, PPOX, ENSG00000290115, ADAMTS4, UAP1, ENSG00000259788, UCK2, FAM78B,
STYXL2, ENSG00000272205, KIFAP3, PRDX6-AS1, PRDX6, KLHL20, RABGAP1L-AS1, TOR1AIP1, AL353708.3, RGS16, SHCBP1L, SMG7, EDEM3, ZNF281, MROH3P, KDM5B, RABIF, PPFIA4, ETNK2, TMCC2, RASSF5, KCNH1, ENSG00000234233, LPGAT1, LPGAT1-AS1,
FLVCR1, FLVCR1-DT, VASH2, CENPF, MTARC1, ENSG00000286231, DUSP10, LOC101927143, NVL, LBR, MIXL1, PARP1, LOC124904535, ENSG00000290037, URB2, TAF5L, TTC13, ARV1, FAM89A, EGLN1, PCNX2, ENSG00000251508, SLC35F3, FH, ADSS2,
BX323046.2, COX20, PFKP, RBM17, PFKFB3-AS1, KIN, ATP5F1C, FAM107B, MIR1915, ENSG00000279631, KIAA1217, EPC1, CUL2, BMS1, CSGALNACT2, CSGALNACT2-DT, ENSG00000230555, ZNF32, RASSF4, TMEM72-AS1, AL353801.3, GPRIN2, ARHGAP22, DRGX, PHYHIPL,
ANK3, AL592430.2, HNRNPH3, DNA2, NODAL, ASCC1, ANAPC16, MSS51, ADK, DUSP13B, VDAC2, TMEM254, ENSG00000230091, GHITM, AL603756.1, CCSER2, MIR4678, IFIT5, PLCE1, TBC1D12, MARVELD1, HPS1, HPS1-AS1, ENSG00000289758, HPSE2,
CNNM1, GOT1, GOT1-DT, CHUK, ENSG00000227492, CWF19L1, AL133387.1, FBXW4, AC010789.2, NOLC1, NT5C2, NEURL1, STN1, XPNPEP1, SHOC2, BBIP1, GPAM, LOC101927692, SPMIP5, HSPA12A-AS1, SHTN1, AC023283.1, FAM204A, LINC00867, FAM24B,
C10orf88B, BCCIP, UROS, ADAM12, PTPRE, MGMT, BNIP3, INPP5A, ENSG00000256925, KNDC1, FUOM, MIR6743, AC136475.3, HRAS, SNORA52, PNPLA2, CTSD, IGF2, KCNQ1, SLC67A1, NAP1L4, MRGPRG-AS1, APBB1, SYT9, CYB5R2,
LMO1, MICAL2, ENSG00000255018, ENSG00000256206, PDE3B, SLC17A6, SLC17A6-DT, SVIP, AC006299.1, METTL15, TCP11L1, HIPK3, CD59, FBXO3, LINC02722, PDHX, APIP, TP53I11, LINC02716, NR1H3, MTCH2, FNBP4, SERPING1, ENSG00000256196, RNU6-933P,
TMEM216, CPSF7, SDHAF2, ENSG00000256591, ENSG00000279491, SCGB1D2, B3GAT3, TMEM179B, AP001160.3, PLAAT5, PLAAT3, COX8A, ENSG00000256100, PPP1R14B, PPP1R14B-AS1, MAP4K2, ATG2A, DPF2, ENSG00000289259, OVOL1, MUS81, C11orf68, CNIH2, ENSG00000245156, AP001107.2,
ZDHHC24, ACTN3, RBM14, RBM14-RBM4, RCE1, CARNS1, PTPRCAP, ALDH3B2, UNC93B1, ALDH3B1, TCIRG1, ENSG00000289908, TPCN2, FGF3, LAMTOR1, STARD10, ATG16L2, RELT, PGM2L1, AP001085.1, MIR548AL, LIPT2-AS1, GDPD5, ENSG00000255326, UVRAG,
ENSG00000255507, USP35, KCTD21, CREBZF, SMCO4, CEP295, MRE11, ANKRD49, ENSG00000288789, FAM76B, PGR, ENSG00000282728, BIRC2, ENSG00000288833, TTC12, TTC12-DT, TMPRSS13, SMIM35, AP001267.2, PHLDB1, THY1, OAF, POU2F3, GRIK4, HSPA8,
AP000926.2, ENSG00000255045, CDON, AP001893.3, KCNJ5-AS1, ARHGAP32, GLB1L3, ENSG00000289399, GLB1L2, GALNT8, GAU1, CD9, NOP2, MLF2, TPI1, LPCAT3, ENSG00000256661, PHC1, AC006581.2, IQSEC3P2, AC087239.1, DENND5B-AS1, ZCRB1, SLC38A2-AS1, RPAP3,
ENSG00000257433, ASB8, KCNH3, AC020612.4, PRPF40B, BCDIN3D, LIMA1, LARP4, DAZAP2, FIGNL2, ACVRL1, TNS2, IGFBP6, SLC61A1, ESPL1, CBX5, HNRNPA1, ENSG00000289154, DNAJC14, TMEM198B, MYL6, MYL6B-AS1, TIMELESS, NACA, NEMP1,
NAB2, DDIT3, LOC128125814, PIP4K2C, DTX3, ENSG00000287908, LEMD3, LOC124902953, ENSG00000258168, TSPAN8, PHLDA1, ENSG00000257839, E2F7, PPFIA2, KITLG, LOC105369885, AC024909.1, CRADD, TMCC3, NR2C1, USP44, ENSG00000285030, CDK17, ENSG00000257489, GOLGA2P5,
ARL1, AC063948.1, NUP37, PARPBP, TMEM263, PRDM4, FOXN4, MVK, MMAB, GIT2, ANAPC7, ERP29, TMEM116, SLC8B1, SRRM4, HSPB8, PXN, AC084018.2, BCL7A, VPS37B, PITPNM2, MTRFR, DDX55, NCOR2, TMEM132D,
RAN, FBRSL1, PGAM5, CHFR, ENSG00000236617, ZNF605, LOC124903064, SAP18, SKA3, MRPL57, MIPEPP3, LOC101928764, LOC124903134, LOC105370295, LOC105370122, RASL11A, LINC00543, LINC00427, ENSG00000225039, UBE2L5, HMGB1, FOXO1, WBP4, KBTBD6, KBTBD6-DT,
TNFSF11, ENSG00000289852, ESD, AL161421.1, CDADC1, ENSG00000288743, KPNA3, AL136301.1, DLEU2, MIR759, KLF5, CLN5, ENSG00000283208, EDNRB, OBI1-AS1, RBM26, RBM26-AS1, DNAJC3, DNAJC3-DT, RAP2A, AL442067.3, UBAC2, UBAC2-AS1, AL137139.2, BIVM,
COL4A2, COL4A1, PRECSIT, GRTP1, CHAMP1, PARP2, AL355075.4, RPPH1, OSGEP, APEX1, PNP, METTL17, AL161668.4, ZNF219, SLC22A17, EMC9, DHRS1, NOP9, ADCY4, BAZ1A-AS1, ENSG00000151327, NFKBIA, PRPF39, PRPF39-DT, RPS29,
NEMF, ARF6, AL365295.1, CNIH1, TRMT5, SLC38A6, PRKCH, PPP2R5E, ENSG00000261242, CHURC1-FNTB, CHURC1, GALNT16, AL359317.1, ENSG00000280073, SUSD6, DPF3, ENSG00000133961, PNMA1, MIR4505, MIDEAS-AS1, VSX2, VIPAS39, ISM2, SNW1, SLIRP-OT1,
NRXN3, ENSG00000205579, FLRT2-AS1, PTPN21, FOXN3, KCNK13, GPR68, AL135818.3, RIN3, CCDC197, CLMN, LINC02292, ATG2B, GSKIP, VRK1, YY1, MEG3, DIO3OS, AMN, ENSG00000289207, AL049840.4, PPP1R13B, PPP1R13B-DT, ATP5MJ, ASPG,
AL583722.3, LINC02280, BTBD6, GABRA5, NSMCE3, MTMR10, ENSG00000259720, CHRNA7, LOC105370759, ENSG00000261559, THBS1, GPR176, BUB1B, PAK6-AS1, KNSTRN, RHOV, OIP5-AS1, OIP5, NUSAP1, RTF1, TP53BP1, MAP1A, EIF3J, EIF3J-DT, FBN1
